cerebral cortex tangential migration (GO:0021800)
Homo sapiens, miEAA, GO Annotations indirect mature

microRNAs (22):
- hsa-miR-10a-5p
- hsa-miR-128-3p
- hsa-miR-138-5p
- hsa-miR-218-1-3p
- hsa-miR-218-2-3p
- hsa-miR-2392
- hsa-miR-26b-5p
- hsa-miR-3134
- hsa-miR-335-5p
- hsa-miR-3919
- hsa-miR-4690-5p
- hsa-miR-4711-3p
- hsa-miR-4756-3p
- hsa-miR-4764-5p
- hsa-miR-506-5p
- hsa-miR-5690
- hsa-miR-6077
- hsa-miR-6165
- hsa-miR-6510-5p
- hsa-miR-7-5p
- hsa-miR-8069
- hsa-miR-892c-5p
